Organism: Mus musculus
Source: MSigDB 2026.2.Mm, Mammalian Phenotype Ontology

Members (11):
Bloc1s2, Arhgap11a, Wdfy3, Manf, Ranbp1, Nr2e1, Hspa5, Mcph1, Tuba1a, Arhgap35, Eml1

Set: MP_ABNORMAL_CORTICAL_INTERMEDIATE_ZONE_MORPHOLOGY
any structural anomaly of the region of the developing mammalian cortex that extends between the ventricular zone and the cortical plate (CP); normally, the IZ is a region of tangential migration of cells, and at midgestation, the lower part of the IZ develops into the subventricular zone
Exact source: MP:0008457
